# PMC8339352-Table 1.xlsx-Virus infected-Down-regulated 2

Organism: Homo sapiens
Source: Enrichr library Rummagene signatures
Set type: gene sets mined from supplementary tables of open-access papers
Resource: https://rummagene.com/

Labelled down (46):
- AASS (aminoadipate-semialdehyde synthase)
- ABHD14A (abhydrolase domain containing 14A)
- ACAA1 (acetyl-CoA acyltransferase 1)
- AKAP9 (A-kinase anchoring protein 9)
- ANKFY1 (ankyrin repeat and FYVE domain containing 1)
- ANKRD6 (ankyrin repeat domain 6)
- AP1B1 (adaptor related protein complex 1 subunit beta 1)
- ATG14 (autophagy related 14)
- BAX (BCL2 associated X, apoptosis regulator)
- BCAP31 (B cell receptor associated protein 31)
- BNIP3 (BCL2 interacting protein 3)
- BNIP3L (BCL2 interacting protein 3 like)
- CALCOCO2 (calcium binding and coiled-coil domain 2)
- CAT (catalase)
- CCZ1 (CCZ1 vacuolar protein trafficking and biogenesis associated)
- CCZ1B (CCZ1B vacuolar protein trafficking and biogenesis associated)
- CDKL1 (cyclin dependent kinase like 1)
- CYB5A (cytochrome b5 type A)
- DRAM2 (DNA damage regulated autophagy modulator 2)
- ECI2 (enoyl-CoA delta isomerase 2)
- EPS15 (epidermal growth factor receptor pathway substrate 15)
- ERGIC1 (endoplasmic reticulum-golgi intermediate compartment 1)
- FIS1 (fission, mitochondrial 1)
- GABARAP (GABA type A receptor-associated protein)
- GABARAPL2 (GABA type A receptor associated protein like 2)
- HIP1 (huntingtin interacting protein 1)
- HSD17B4 (hydroxysteroid 17-beta dehydrogenase 4)
- ITM2B (integral membrane protein 2B)
- OPTN (optineurin)
- PDCD6IP (programmed cell death 6 interacting protein)
- PDXDC1 (pyridoxal dependent decarboxylase domain containing 1)
- PDXDC2P (pyridoxal dependent decarboxylase domain containing 2, pseudogene)
- PINK1 (PTEN induced kinase 1)
- PLIN3 (perilipin 3)
- PNPLA2 (patatin like domain 2, triacylglycerol lipase)
- PPOX (protoporphyrinogen oxidase)
- RAB11A (RAB11A, member RAS oncogene family)
- RAB11FIP5 (RAB11 family interacting protein 5)
- STX17 (syntaxin 17)
- TOMM6 (translocase of outer mitochondrial membrane 6)
- TOMM7 (translocase of outer mitochondrial membrane 7)
- VAMP8 (vesicle associated membrane protein 8)
- VAT1 (vesicle amine transport 1)
- VPS41 (VPS41 subunit of HOPS complex)
- VTI1B (vesicle transport through interaction with t-SNAREs 1B)
- ZNF326 (zinc finger protein 326)

Study: PMC8339352
